Organism: Xenopus tropicalis
Source: Gene Ontology annotations
Aspect: biological process
Evidence codes: IBA biological aspect of ancestor

Genes annotated directly (3):
- bace1 (beta-site APP-cleaving enzyme 1): involved in, IBA
- bace2 (beta-secretase 2): involved in, IBA
- ide (insulin degrading enzyme): involved in, IBA

Further genes annotated to more specific terms (5):
- psen2 (presenilin 2)
- cd36l (CD36 molecule (thrombospondin receptor)-like)
- cd36 (CD36 molecule (CD36 blood group))
- aph1a (aph-1 homolog A, gamma secretase subunit)
- psen1 (presenilin 1)

GO term: amyloid-beta metabolic process
The chemical reactions and pathways involving amyloid-beta, a glycoprotein associated with Alzheimer's disease, and its precursor, amyloid precursor protein (APP).
Identifier: GO:0050435
Synonyms: amyloid-beta metabolism; beta-amyloid metabolic process; beta-amyloid metabolism
Parent terms: is a metabolic process
Child terms with annotated genes: amyloid-beta formation (3); amyloid-beta clearance by cellular catabolic process (2)
